marginal zone B cell differentiation
Homo sapiens, miEAA, miRPathDB GO Biological process mature

microRNAs (1):
- hsa-miR-146a-5p
